# ZNF662 (zinc finger protein 662)

Organism: Homo sapiens
Source: ChEA3 tissue library, innate immunity
Content: genes co-expressed with the factor in samples of this tissue

Co-expressed genes (300):
RP11-382D8.5 RP5-1000K24.2 ANKRD62 RP11-15G8.1 AC005281.1 HTR3B AC063976.7 SYT12 SIM2 SPATA6L TEX35 POU5F2 SLC26A8 ADGRD2 TMPRSS11BNL CYP4F8 NUGGC LYPD5 FBXO40 ADRA1A CPB1 RP11-566K19.12 CASP16P TSPAN10 RSPH10B2
RSPH10B LMOD3 HYKK RP11-804M7.1 RPL21P122 AC008686.1 GCNT3 TAS2R4 MYCBPAP POU5F1B MINAR2 VSIG1 MOG CHMP4C HMCN2 OR7D2 EFCAB5 BARX2 HSFY1 PPP1R13L RP11-313J2.1 BTNL9 FRMPD3 HERC2P4 TCF23
ZNF716 NTN5 MS4A10 NPFFR1 ASB4 KCNJ16 DNAJC28 YWHAQP5 RPS6P20 RP11-307A17.2 MRLN PRSS27 FOLH1 ZNF813 FTLP6 CYP1A2 CHST6 SLC14A2 NANOG ACSL6 SRARP CYP17A1 PDE4C KIF6 C2CD3
ZNF665 ZNF383 USHBP1 SCRG1 ZFR2 CYP2C9 ZNF430 ASB18 C10orf67 POTEC TMEM116 AC019109.1 CYP27C1 DYNAP ELMOD3 CTSLP2 GPLD1 EFCAB6 DAAM2 ABHD12B SACK1F CTD-2206N4.4 CYP2B6 EFCAB12 PROM2
CTCFL RP4-701O16.5 LRRC74B CRX RAD54L2 AGBL1 LMNTD1 ANKS4B TRPM6 ONECUT3 LINC02898 SLC9A4 POTEI RP11-391L3.5 FGF22 PTCHD1 ATP5MGL RP1L1 TRAPPC2 MEIOC ZNF674 CD79B ZNF587P1 HSD17B2 CYP3A5
LRRC2 PKD1L2 CELA2A CYB5R5 AP4B1 PTPN3 C4BPB KIR3DX1 RP5-1198O20.5 ZNF208 DUX4L37 GSTO2 SLC22A9 C2orf81 ZBTB8B AC008565.1 IGHVII-23-1 MCF2L2 TRIM73 AC009967.3 RP11-44M6.3 BEND2 PDE11A UGT1A7 PAEP
DMGDH FAM221A CFAP299 TRIML2 HERC2P8 DDX25 TMEM40 AKR1B10P2 RPL5P3 ZNF454 RHOXF2 HERC2P5 KCNK3 RP11-193H5.8 SCLY CTC-543D15.1 MANSC1 SLC28A2 NCMAP SLCO1A2 UBE2Q2P1 CTC-281F24.3 FBXO24 GRM6 PPP5D1P
C4orf36 PGBD4 RASEF PLPP2 EYS HSD17B13 ODAPH CTD-3145H4.1 ABHD1 SCML4 TMSB10P1 RHD CTD-2521M24.4 DHFR2 RP11-1348G14.1 RP11-331G2.6 ZFP37 SLC3A1 RP11-295B17.6 WHAMMP3 EML6 WFDC1 RP3-499B10.3 MOBP TERB1
RASSF6 KCNE4 RP11-169L17.3 KLRD1 BNIP3P28 RPL12P29 CDKL1 HTN3 USP17L7 NEK5 RP5-928E24.4 CCL28 USP26 SPINK9 CCN5 RP11-730A19.5 LRRTM4 MTO1 PNLIPP1 PDZD7 SLC4A9 IYD GANC TNPO1P1 ZNF969P
RP3-393P12.1 MTND4P30 METTL8 EIF3LP2 CCDC141 RP11-515E23.1 RP5-1063M23.3 ZNF850 MYLK3 PLA2R1 RP3-399J4.4 TPD52L1 STAP2 CCDC122 GOLGA2P5 C1orf167 ACKR2 CIBAR1P2 XKR9 RP11-111F5.2 MAP3K15 AP4S1 ZNF70 IGFL4 RPEL1
RP11-153I24.5 DAPK2 RP11-455G16.1 RBFOX3 DCDC1 PIWIL3 OACYLP CTD-2026D20.3 KCNV1 STPG1 KLHL31 COL9A1 RPL7AP2 ZNF20 RP11-586D19.1 INSC TOGARAM2 RP11-318G8.2 RP3-370M22.8 TMEM239 GTF2IRD2 CTB-134H23.3 PCDHB1 SLC15A1 SUSD5
AC107081.1 ERCC4 SLC6A20 RAD9B TMEM210 PGM5P2 CTD-2554C21.2 USP17L23 ZNF891 MS4A2 ACTG1P22 MT1P3 AL049794.1 AC108938.5 MRPS17P1 RPEP4 C6orf132 AC002519.6 ZNF490 TRIM60P18 RP11-645C24.6 HMGB1P9 RP11-60E8.3 DEFB135 RP11-98D18.7
